Organism: Homo sapiens
Source: Enrichr library lncHUB lncRNA Co-Expression
Set type: genes whose expression correlates most with the named gene across public RNA-seq samples
Resource: https://amp.pharm.mssm.edu/lnchub/

Genes (100):
NCAPG2, DSCC1, HMMR, TPX2, ZWINT, XRCC2, CKAP2L, KIF18B, FANCB, CDC25A, RUMY1, PLK4, CIP2A, CDK1, KIF2C, DNA2, ESCO2, RAD51, STIL, MKI67, ASPM, GINS1, TICRR, KIF23, KIF20A,
CENPI, ERCC6L, MTFR2, POLQ, CCNA2, ARHGAP11A, RRM2, PRC1, AURKA, SGO1, MCM10, E2F8, CENPF, TROAP, KIF15, BRCA1, KNL1, ZWILCH, DDIAS, NUF2, CENPL, DBF4, ORC6, NEK2, CENPA,
SKA3, SPC25, KIF11, CLSPN, SKA1, RACGAP1, CDCA5, UBE2T, SPDL1, FANCD2OS, CCNB2, CCNF, PLK1, CEP55, KIF20B, HJURP, CENPK, DEPDC1, BUB1, KIF18A, TTK, NDC1, KPNA2, LMNB1, SGO2,
NCAPG, SASS6, CDC25C, CHEK1, NCAPH, BUB1B, RUMY3, CCNB1, CENPE, DLGAP5, HASPIN, RUMY2, RAD18, KIF4A, NUSAP1, FBXO5, OIP5, GTSE1, FANCD2, MAD2L1, ESPL1, MELK, EXO1, RUMY4, KIF14

Set: SGO1-AS1
